GO term: trans-zeatin biosynthetic process
Species: Arabidopsis thaliana
Database: Gene Ontology annotations
Description: The chemical reactions and pathways resulting in the formation of trans-zeatin, (2E)-2-methyl-4-(9H-purin-6-ylamino)but-2-en-1-ol.
Identifier: GO:0033466
Synonyms: trans-zeatin anabolism; trans-zeatin biosynthesis; trans-zeatin formation; trans-zeatin synthesis
Parent terms: is a zeatin biosynthetic process
Aspect: biological process
Evidence codes: IDA direct assay

Genes annotated directly (2):
- CYP735A1 (cytochrome P450, family 735, subfamily A, polypeptide 1): involved in, IDA PMID:15280363
- CYP735A2 (cytochrome P450, family 735, subfamily A, polypeptide 2): involved in, IDA PMID:15280363
